Organism: Caenorhabditis elegans
Source: Gene Ontology annotations
Aspect: molecular function
Evidence codes: IBA biological aspect of ancestor; IMP mutant phenotype

Genes annotated directly (2):
- atfs-1: enables, IMP (part of mitochondrial unfolded protein response) PMID:25773600
- tfbm-1 (Dimethyladenosine transferase 1, mitochondrial): enables, IBA

GO term: mitochondrial transcription factor activity
Interacting with the mitochondrial promoter DNA to modulate transcription by the mitochondrial RNA polymerase.
Identifier: GO:0034246
Synonyms: mitochondrial polymerase transcription factor activity; mitochondrial RNA polymerase binding promoter specificity activity; mitochondrial RNA polymerase core promoter proximal region sequence-specific DNA binding transcription factor activity; mitochondrial RNA polymerase core promoter sequence-specific DNA binding transcription factor activity; mitochondrial RNA polymerase transcription factor activity, sequence-specific DNA binding; mitochondrial sequence-specific DNA binding transcription factor activity
Parent terms: is a transcription regulator activity
